Organism: Homo sapiens
Source: Enrichr library Virus-Host PPI P-HIPSTer 2020
Set type: human proteins that interact, or are predicted to interact, with a virus or viral protein
Resource: http://phipster.org/

Genes (25):
APP, ATM, BRCA1, CD8A, CMA1, CSNK2A1, CTNNB1, ESR1, FN1, GRB2, ITGA4, PRSS8, RB1, RBL1, RBL2, SFN, SRC, STAT1, STAT3, YWHAB, YWHAE, YWHAG, YWHAH, YWHAQ, YWHAZ

Gene set: Human astrovirus BF34 ORF1ab
